Organism: Homo sapiens
Source: DisGeNET, curated associations
Class: Disease or Syndrome

Associated genes (6):
- SFTPB (surfactant protein B): score 0.50; ORPHANET; 1 papers
- NKX2-1 (NK2 homeobox 1): score 0.47; GENOMICS_ENGLAND; 1 papers
- ABCA3 (ATP binding cassette subfamily A member 3): score 0.40; ORPHANET; 1 papers
- SFTPC (surfactant protein C): score 0.40; ORPHANET; 0 papers
- TNNT2 (troponin T2, cardiac type): score 0.30; CTD; 1 papers
- MEGF10 (multiple EGF like domains 10): score 0.30; CTD; 1 papers

Disease: Respiratory Distress Syndrome, Newborn
UMLS: C0035220
